Organism: Drosophila melanogaster
Source: Alliance of Genome Resources disease annotations
Evidence codes: IEA electronic annotation

Associated genes (38):
- arm (armadillo): marker via orthology, IEA based on JUP (Hsa) | implicated via orthology, IEA based on CTNNB1 (Hsa)
- Cdk4 (Cyclin-dependent kinase 4): marker via orthology, IEA based on CDK4 (Hsa)
- CG10226 (uncharacterized protein): marker via orthology, IEA based on ABCB1 (Hsa)
- CG43366 (uncharacterized protein): marker via orthology, IEA based on SERPINF1 (Hsa)
- CG7560 (uncharacterized protein): implicated via orthology, IEA based on MTHFR (Hsa)
- CycD (Cyclin D): marker via orthology, IEA based on CCND2 (Hsa)
- dally (division abnormally delayed): implicated via orthology, IEA based on GPC3 (Hsa)
- dap (dacapo): marker via orthology, IEA based on CDKN1B (Hsa)
- Dcr-1 (Dicer-1): implicated via orthology, IEA based on DICER1 (Hsa)
- Dis3l2 (Dis3 like 3'-5' exoribonuclease 2): implicated via orthology, IEA based on DIS3L2 (Hsa)
- Egfr (Epidermal growth factor receptor): marker via orthology, IEA based on ERBB2 (Hsa)
- fz (frizzled): marker via orthology, IEA based on FZD7 (Hsa)
- gbb (glass bottom boat): marker via orthology, IEA based on Bmp7 (Rno)
- Glut1 (Glucose transporter 1): marker via orthology, IEA based on SLC2A1 (Hsa)
- InR (Insulin-like receptor): implicated via orthology, IEA based on IGF1R (Hsa)
- Kdm4A (Lysine demethylase 4A): marker via orthology, IEA based on KDM4D (Hsa)
- Kdm4B (Lysine demethylase 4B): marker via orthology, IEA based on KDM4D (Hsa)
- Lerp (lysosomal enzyme receptor protein): implicated via orthology, IEA based on IGF2R (Hsa)
- lin-28 (lin-28): implicated via orthology, IEA based on Lin28a (Mmu)
- Mdr49 (Multi drug resistance 49): marker via orthology, IEA based on ABCB1 (Hsa)
- Mdr50 (Multi drug resistance 50): marker via orthology, IEA based on ABCB1 (Hsa)
- Mdr65 (Multi drug resistance 65): marker via orthology, IEA based on ABCB1 (Hsa)
- Myc (Myc): marker via orthology, IEA based on MYC (Hsa)
- p53 (p53): implicated via orthology, IEA based on TP73 (Hsa)
- Pak (p21-activated kinase): marker via orthology, IEA based on PAK1 (Hsa)
- PCNA (Proliferating cell nuclear antigen): marker via orthology, IEA based on PCNA (Hsa)
- PCNA2 (Proliferating cell nuclear antigen 2): marker via orthology, IEA based on PCNA (Hsa)
- pdm3 (pou domain motif 3): implicated via orthology, IEA based on POU6F2 (Hsa)
- Pvr (PDGF- and VEGF-receptor related): marker via orthology, IEA based on FLT1 (Hsa); IEA based on KIT (Hsa)
- scw (screw): marker via orthology, IEA based on Bmp7 (Rno)
- shf (shifted): marker via orthology, IEA based on WIF1 (Hsa)
- sima (similar): marker via orthology, IEA based on HIF1A (Hsa)
- so (sine oculis): implicated via orthology, IEA based on SIX1 (Hsa)
- Spn85F (Serpin 85F): marker via orthology, IEA based on SERPINF1 (Hsa)
- sv (shaven): marker via orthology, IEA based on PAX2 (Hsa), Pax2 (Rno)
- Timp (Tissue inhibitor of metalloproteases): implicated via orthology, IEA based on TIMP4 (Hsa)
- Top2 (Topoisomerase 2): marker via orthology, IEA based on TOP2A (Hsa)
- Vhl (von Hippel-Lindau): marker via orthology, IEA based on Vhl (Rno)

Further genes annotated to more specific terms (6):
- bon (bonus)
- E(z) (Enhancer of zeste)
- Psc (Posterior sex combs)
- salr (spalt-related)
- Su(z)12 (Su(z)12)
- toy (twin of eyeless)

Disease: nephroblastoma
A kidney cancer that affects the kidneys and typically occuring in children.
Identifier: DOID:2154
Synonyms: bilateral Wilms tumor; childhood renal Wilms' cancer; nephroblastomas; renal Wilms tumor; Wilm's tumor; Wilms tumor
Parent terms: is a kidney cancer; is a Complex and Mixed Neoplasms; is a Hereditary Neoplastic Syndromes
Child terms with annotated genes: Perlman syndrome (1); WAGR syndrome (1); renal Wilms' tumor (6); hereditary Wilms' tumor (1)
